Set: GOBP_EPOXYGENASE_P450_PATHWAY
Species: Mus musculus
Database: MSigDB 2026.2.Mm, GO biological process
Description: epoxygenase P450 pathway
Exact source: GO:0019373

Members (35):
- Cyp2j8 (cytochrome P450, family 2, subfamily j, polypeptide 8)
- Cyp2c37 (cytochrome P450, family 2. subfamily c, polypeptide 37)
- Cyp2e1 (cytochrome P450, family 2, subfamily e, polypeptide 1)
- Cyp2s1 (cytochrome P450, family 2, subfamily s, polypeptide 1)
- Cyp2c54 (cytochrome P450, family 2, subfamily c, polypeptide 54)
- Cyp2j5 (cytochrome P450, family 2, subfamily j, polypeptide 5)
- Cyp2c40 (cytochrome P450, family 2, subfamily c, polypeptide 40)
- Cyp4f15 (cytochrome P450, family 4, subfamily f, polypeptide 15)
- Cyp2c65 (cytochrome P450, family 2, subfamily c, polypeptide 65)
- Cyp2j12 (cytochrome P450, family 2, subfamily j, polypeptide 12)
- Cyp2c50 (cytochrome P450, family 2, subfamily c, polypeptide 50)
- Cyp2c29 (cytochrome P450, family 2, subfamily c, polypeptide 29)
- Cyp2a12 (cytochrome P450, family 2, subfamily a, polypeptide 12)
- Cyp2b23 (cytochrome P450, family 2, subfamily b, polypeptide 23)
- Cyp2c23 (cytochrome P450, family 2, subfamily c, polypeptide 23)
- Cyp2a4 (cytochrome P450, family 2, subfamily a, polypeptide 4)
- Cyp2a5 (cytochrome P450, family 2, subfamily a, polypeptide 5)
- Cyp2c70 (cytochrome P450, family 2, subfamily c, polypeptide 70)
- Cyp2j9 (cytochrome P450, family 2, subfamily j, polypeptide 9)
- Cyp2c38 (cytochrome P450, family 2, subfamily c, polypeptide 38)
- Cyp2c66 (cytochrome P450, family 2, subfamily c, polypeptide 66)
- Cyp2b9 (cytochrome P450, family 2, subfamily b, polypeptide 9)
- Cyp2c39 (cytochrome P450, family 2, subfamily c, polypeptide 39)
- Cyp2b10 (cytochrome P450, family 2, subfamily b, polypeptide 10)
- Cyp2j7 (cytochrome P450, family 2, subfamily j, polypeptide 7)
- Cyp2c67 (cytochrome P450, family 2, subfamily c, polypeptide 67)
- Cyp2c69 (cytochrome P450, family 2, subfamily c, polypeptide 69)
- Cyp2b19 (cytochrome P450, family 2, subfamily b, polypeptide 19)
- Cyp2j13 (cytochrome P450, family 2, subfamily j, polypeptide 13)
- Cyp2t4 (cytochrome P450, family 2, subfamily t, polypeptide 4)
- Cyp2c68 (cytochrome P450, family 2, subfamily c, polypeptide 68)
- Cyp2f2 (cytochrome P450, family 2, subfamily f, polypeptide 2)
- Cyp2j6 (cytochrome P450, family 2, subfamily j, polypeptide 6)
- Cyp2c55 (cytochrome P450, family 2, subfamily c, polypeptide 55)
- Cyp2j11 (cytochrome P450, family 2, subfamily j, polypeptide 11)
